PMC2268054__F1
Homo sapiens, Harmonizome dataset PFOCR Pathway Figure Associations 2023

Role of glycoprotein 130 (gp130) downstream signalling in the heart (Pathway Figure Optical Character Recognition, )

Study: PMC2268054
Link: https://pfocr.wikipathways.org/figures/PMC2268054__F1.html
Set type: pathway

Genes (9):
- LIF (LIF interleukin 6 family cytokine)
- GAB1 (GRB2 associated binding protein 1)
- JAK1 (Janus kinase 1)
- STAT3 (signal transducer and activator of transcription 3)
- JAK2 (Janus kinase 2)
- STAT1 (signal transducer and activator of transcription 1)
- GRB2 (growth factor receptor bound protein 2)
- IL11 (interleukin 11)
- OSM (oncostatin M)
